# Norum disease

Organism: Drosophila melanogaster
Source: Alliance of Genome Resources disease annotations
Evidence codes: IEA electronic annotation

An autosomal recessive disorder of lipoprotein metabolism caused by mutation of LECITHIN CHOLESTEROL ACYLTRANSFERASE gene. It is characterized by low HDL-cholesterol levels, and the triad of CORNEAL OPACITIES; HEMOLYTIC ANEMIA; and PROTEINURIA with renal failure.

Associated genes (2):
- CG18858 (uncharacterized protein): implicated via orthology, IEA based on LCAT (Hsa), Lcat (Mmu)
- CG31683 (uncharacterized protein): implicated via orthology, IEA based on LCAT (Hsa), Lcat (Mmu)

Identifier: DOID:1391
Synonyms: alpha LCAT deficiency; alpha Lecithin Cholesterol Acyltransferase Deficiency; dyslipoproteinemic corneal dystrophy; FED; Fish Eye Disease; LCATA Deficiencies
Parent terms: is a hypolipoproteinemia; is a Hypoalphalipoproteinemias
